GO term: positive regulation of focal adhesion disassembly
Species: Sus scrofa
Database: Gene Ontology annotations
Description: Any process that activates or increases the frequency, rate or extent of disaggregation of a focal adhesion into its constituent components.
Identifier: GO:0120183
Parent terms: is a regulation of focal adhesion disassembly; is a positive regulation of cell-substrate junction organization
Regulates: positively regulates focal adhesion disassembly
Aspect: biological process
Evidence codes: IEA electronic annotation

Genes annotated directly: involved in, IEA (6):
- DUSP3 (dual specificity phosphatase 3)
- ARF6 (ADP ribosylation factor 6)
- PIK3R1 (phosphoinositide-3-kinase regulatory subunit 1)
- PAK4 (p21 (RAC1) activated kinase 4)
- RHOU (ras homolog family member U)
- MAPRE2 (microtubule associated protein RP/EB family member 2)
